RERF-LC-A1
Homo sapiens, Enrichr library DepMap WG CRISPR Screens Broad CellLines 2019

Set type: genes whose CRISPR knockout reduces the fitness of a cancer cell line
Resource: https://depmap.org/

Genes (287):
KEAP1, CHTF18, SFR1, TTC14, DLD, LINC02875, PCNT, GPI, TXNDC17, HNRNPUL2, EPC2, RANBP1, DUSP22, TAF3, TAF13, WASHC2C, ERCC4, UBIAD1, GCSH, TRAPPC13, EIF2AK4, CCDC137, DHX29, TMEM82, LST1,
DDX19B, ATP5PB, RRAGA, LCN10, MED27, CSDE1, SPAG5, NISCH, WWTR1, ANKS6, KRTDAP, RFWD3, DPY30, DET1, UCHL5, RAC3, IRS2, PIGH, ARID3A, CEP55, RMND5A, EXT2, PALB2, KPNA2, PCNX3,
TM7SF2, NT5C, OPA1, OR5L2, DLGAP5, SMAGP, XRCC1, TAF4, LENG1, RITA1, PGLS, ITGB5, FANCF, OVOL2, RHOA, POC1A, EP300, TDP2, TRMT61A, RPL13A, RFFL, TEPSIN, CYFIP1, SLC38A2, ADNP,
PGPEP1, RNASEH2A, HERC2, SMARCA2, USE1, TAF12, CDK12, ASNS, SIVA1, KCNG1, CAND1, GON4L, SGPP1, UPF3A, POLQ, ECT2L, MTRNR2L1, WDR83OS, METTL23, POLR1G, HNRNPA2B1, TRNAU1AP, KRT6A, FAM219A, ARMC6,
OR7G2, OR2A1, BOLA2, BRD8, ASH2L, TRIP12, BPTF, FOXM1, GTF2H2, COMMD8, TMT1A, HSD11B1L, DLST, LIAS, LARP4, LSM10, DDN, CDK4, C17orf58, TMEM64, CAPRIN1, CYP4F11, SGCE, TRMT6, SAP130,
IFNA13, TYRO3, TFPT, PRPF39, ATP1B3, H3C1, SNRPA, NBPF15, DOLPP1, MAD2L1BP, SH3RF2, TRNP1, PIGB, CEPT1, LARP1, ZNF658, CTDNEP1, NSRP1, PRAMEF5, MPHOSPH8, BCCIP, INO80B, FOXL2, TSLIG1, MCRS1,
COG6, MAPK14, KIAA1143, ARMC5, KLF16, UBE2S, KDSR, GLRX3, MYG1, CREBBP, ZBTB7A, TMEM240, PAGR1, UBE2C, ESRRA, PDS5A, FOSL1, BORCS8, GTF3C3, OR4N2, FLOT1, TROAP, WBP1L, USH1G, NPIPA5,
RBM4, ACTR5, ACD, DNAJA1, VPS39, GPX8, UBE2O, SPTSSA, COG7, KRTAP5-9, H2BC18, MAPKAP1, NDUFS3, CCNC, SLC35B2, PDCL, BRIP1, MAEA, TASOR2, ELMO2, VPS54, VCPIP1, RBX1, ANTXRL, NBPF6,
MDC1, ITGAV, OGFOD1, TRIT1, VPS16, XPOT, ERICH5, COX11, LIN52, ADAT3, HAUS2, NAGLU, STN1, SET, XYLT2, GOLGA8N, IGSF3, NPIPB6, DPPA3, GOT2, PSAT1, WDR48, SPDYE1, GOLGA6L6, ILK,
ELOVL1, ASF1B, NCLN, OST4, PXN, PFDN4, TOX4, KRT17, KMT2D, FDX1, RFC1, PIGO, ZNF629, MTF1, ACTG1, OGDH, MARCHF5, LIPT1, H3-3B, PTRH1, SLC16A3, MT2A, ZNF133, FSAF1, EIF3J,
JTB, MXRA7, PLGLB2, TIGD1, FANCA, ABT1, ACTR3, YAP1, PHGDH, MGAT1, RAD1, GJD4, SDHAF1, CDC25B, LIG1, ARPC2, AAAS, ABCG1, ZACN, OSBP, DIDO1, TAF1A, SLC35G6, ACOT12, TRAPPC2L,
C16orf86, WDR54, UTP6, LEO1, GOLGA6L10, PLEKHN1, ATP5F1A, TLCD1, RHEB, SREK1, SLC25A19, PPHLN1
